# PMC5762897-41598 2017 18610 MOESM5 ESM.xlsx-SUM159 Migratory Versus CSC-Up-Regulated Overlap ALDH And 44 24

Organism: Homo sapiens
Source: Enrichr library Rummagene signatures
Set type: gene sets mined from supplementary tables of open-access papers
Resource: https://rummagene.com/

Labelled up (131):
- PSG3 (pregnancy specific beta-1-glycoprotein 3)
- FN1 (fibronectin 1)
- NKAPD1 (NKAP domain containing 1)
- HELB (DNA helicase B)
- NAV3 (neuron navigator 3)
- RDM1 (RAD52 motif containing 1)
- OSGIN2 (oxidative stress induced growth inhibitor family member 2)
- RXFP1 (relaxin family peptide receptor 1)
- DNAJC18 (DnaJ heat shock protein family (Hsp40) member C18)
- KIR2DS4 (killer cell immunoglobulin like receptor, two Ig domains and short cytoplasmic tail 4 (gene/pseudogene))
- HIPK2 (homeodomain interacting protein kinase 2)
- USP34 (ubiquitin specific peptidase 34)
- SH3RF2 (SH3 domain containing ring finger 2)
- MTBP (MDM2 binding protein)
- STAT1 (signal transducer and activator of transcription 1)
- SERPINB8 (serpin family B member 8)
- CNR1 (cannabinoid receptor 1)
- ZNF638 (zinc finger protein 638)
- CCN2 (cellular communication network factor 2)
- KIR2DL1 (killer cell immunoglobulin like receptor, two Ig domains and long cytoplasmic tail 1)
- IFI44 (interferon induced protein 44)
- KIR2DP1 (killer cell immunoglobulin like receptor, two Ig domains pseudogene 1)
- LTBP1 (latent transforming growth factor beta binding protein 1)
- ANKS1B (ankyrin repeat and sterile alpha motif domain containing 1B)
- CCDC181 (coiled-coil domain containing 181)
- KIR2DS1 (killer cell immunoglobulin like receptor, two Ig domains and short cytoplasmic tail 1)
- INPP4B (inositol polyphosphate-4-phosphatase type II B)
- CIITA (class II major histocompatibility complex transactivator)
- SPRN (shadow of prion protein)
- USP15 (ubiquitin specific peptidase 15)
- AMMECR1 (AMMECR nuclear protein 1)
- LAMA3 (laminin subunit alpha 3)
- NLRP1 (NLR family pyrin domain containing 1)
- KIR3DS1 (killer cell immunoglobulin like receptor, three Ig domains and short cytoplasmic tail 1)
- VGLL3 (vestigial like family member 3)
- PIGK (phosphatidylinositol glycan anchor biosynthesis class K)
- CUX2 (cut like homeobox 2)
- NBR1 (NBR1 autophagy cargo receptor)
- IFIT2 (interferon induced protein with tetratricopeptide repeats 2)
- GAS1 (growth arrest specific 1)
- SEMA6D (semaphorin 6D)
- KIR2DS5 (killer cell immunoglobulin like receptor, two Ig domains and short cytoplasmic tail 5)
- POLQ (DNA polymerase theta)
- FAM120A (family with sequence similarity 120 member A)
- PAPPA (pappalysin 1)
- PIK3R3 (phosphoinositide-3-kinase regulatory subunit 3)
- PSG1 (pregnancy specific beta-1-glycoprotein 1)
- PSG9 (pregnancy specific beta-1-glycoprotein 9)
- OBSL1 (obscurin like cytoskeletal adaptor 1)
- KIR2DL5A (killer cell immunoglobulin like receptor, two Ig domains and long cytoplasmic tail 5A)
- DST (dystonin)
- TCF4 (transcription factor 4)
- COPG2 (coat protein complex I subunit gamma 2)
- TMEM107 (transmembrane protein 107)
- SNURF (SNRPN upstream open reading frame)
- ASPH (aspartate beta-hydroxylase)
- PSG6 (pregnancy specific beta-1-glycoprotein 6)
- TBL1X (transducin beta like 1 X-linked)
- CAPN2 (calpain 2)
- ACSL4 (acyl-CoA synthetase long chain family member 4)
- SLC60A1 (solute carrier family 60 member 1)
- LTF (lactotransferrin)
- PGM2L1 (phosphoglucomutase 2 like 1)
- PTPN4 (protein tyrosine phosphatase non-receptor type 4)
- TRPC4 (transient receptor potential cation channel subfamily C member 4)
- STING1 (stimulator of interferon response cGAMP interactor 1)
- CBFA2T2 (CBFA2/RUNX1 partner transcriptional co-repressor 2)
- KIR3DL3 (killer cell immunoglobulin like receptor, three Ig domains and long cytoplasmic tail 3)
- SP2 (Sp2 transcription factor)
- NCOA6 (nuclear receptor coactivator 6)
- KIR2DL4 (killer cell immunoglobulin like receptor, two Ig domains and long cytoplasmic tail 4)
- HIVEP1 (HIVEP zinc finger 1)
- EXT1 (exostosin glycosyltransferase 1)
- MXRA7 (matrix remodeling associated 7)
- U2SURP (U2 snRNP associated SURP domain containing)
- PSG7 (pregnancy specific beta-1-glycoprotein 7)
- NUMB (NUMB endocytic adaptor protein)
- LNX1 (ligand of numb-protein X 1)
- SORBS2 (sorbin and SH3 domain containing 2)
- CEACAM1 (CEA cell adhesion molecule 1)
- PWWP3B (PWWP domain containing 3B)
- AFDN (afadin, adherens junction formation factor)
- SIK3 (SIK family kinase 3)
- SERPINI1 (serpin family I member 1)
- ITPR1 (inositol 1,4,5-trisphosphate receptor type 1)
- KIR2DL3 (killer cell immunoglobulin like receptor, two Ig domains and long cytoplasmic tail 3)
- CDC42BPA (CDC42 binding protein kinase alpha)
- PHTF2 (putative homeodomain transcription factor 2)
- TBL1Y (transducin beta like 1 Y-linked)
- TPRG1 (tumor protein p63 regulated 1)
- KIR2DL2 (killer cell immunoglobulin like receptor, two Ig domains and long cytoplasmic tail 2)
- CEACAM5 (CEA cell adhesion molecule 5)
- CAMKMT (calmodulin-lysine N-methyltransferase)
- FANCA (FA complementation group A)
- PSG4 (pregnancy specific beta-1-glycoprotein 4)
- GPRC5B (G protein-coupled receptor class C group 5 member B)
- WNT5A (Wnt family member 5A)
- RAB20 (RAB20, member RAS oncogene family)
- PELI1 (pellino E3 ubiquitin protein ligase 1)
- SCG5 (secretogranin V)
- SNRPN (small nuclear ribonucleoprotein polypeptide N)
- COL4A6 (collagen type IV alpha 6 chain)
- FBXL13 (F-box and leucine rich repeat protein 13)
- PSG8 (pregnancy specific beta-1-glycoprotein 8)
- RIT1 (Ras like without CAAX 1)
- LPP (LIM domain containing preferred translocation partner in lipoma)
- CPNE8 (copine 8)
- ARG1 (arginase 1)
- KIR2DL5B (killer cell immunoglobulin like receptor, two Ig domains and long cytoplasmic tail 5B)
- IGF1 (insulin like growth factor 1)
- KRT5 (keratin 5)
- SLC2A12 (solute carrier family 2 member 12)
- SLC8A1 (solute carrier family 8 member A1)
- KIR3DL2 (killer cell immunoglobulin like receptor, three Ig domains and long cytoplasmic tail 2)
- ZNF551 (zinc finger protein 551)
- EME2 (essential meiotic structure-specific endonuclease subunit 2)
- SLC38A9 (solute carrier family 38 member 9)
- KIR2DS3 (killer cell immunoglobulin like receptor, two Ig domains and short cytoplasmic tail 3)
- CEACAM7 (CEA cell adhesion molecule 7)
- KIR2DS2 (killer cell immunoglobulin like receptor, two Ig domains and short cytoplasmic tail 2)
- MYPN (myopalladin)
- HDAC9 (histone deacetylase 9)
- SEMA5A (semaphorin 5A)
- KIR3DP1 (killer cell immunoglobulin like receptor, three Ig domains pseudogene 1)
- DNAI4 (dynein axonemal intermediate chain 4)
- KIR3DL1 (killer cell immunoglobulin like receptor, three Ig domains and long cytoplasmic tail 1)
- KCNE4 (potassium voltage-gated channel subfamily E regulatory subunit 4)
- TLL1 (tolloid like 1)
- SPON1 (spondin 1)
- SLC2A2 (solute carrier family 2 member 2)
- CEACAM6 (CEA cell adhesion molecule 6)

Study: PMC5762897
